Cell type: Tumor cells, Colon
Species: Homo sapiens
Database: singleCellBase
Subtypes: Malignant cells
Papers: Systematic comparative analysis of single-nucleotide variant detection methods from single-cell RNA sequencing data | High-dimensional cytometric analysis of colorectal cancer reveals novel mediators of antitumour immunity
Tissue: Colon

Markers, PMID 31744515 (6):
- CDK1 (cyclin dependent kinase 1)
- EPCAM (epithelial cell adhesion molecule)
- KRT7 (keratin 7)
- MKI67 (marker of proliferation Ki-67)
- MUC13 (mucin 13, cell surface associated)
- S100A14 (S100 calcium binding protein A14)

Markers, PMID 31270164 (1):
- EPCAM (epithelial cell adhesion molecule)
